# Abnormal superior vena cava morphology

Organism: Homo sapiens
Source: Human Phenotype Ontology gene annotations

Any structural anomaly of the principal vein draining blood from the upper portion of the body and delivering it to the right ventricle of the heart.

Genes with this phenotype in their diseases (1):
- PLXND1 (plexin D1): Common arterial trunk (ORPHA:3384, occasional)

Further genes annotated to more specific terms (92):
DNAH5, DNAAF11, ERCC8, DNAH9, CWC27, EP300, DNAAF3, HYAL2, DNAAF2, CLXN, GAS2L2, SLC29A3, ODAD1, GNB2, ZNF699, NCAPG2, SPAG1, ZIC3, LRPPRC, SPEF2, DNAAF5, DNAAF6, SMAD2, NME8, SMG8,
DRC2, RNU5B-1, ODAD2, RBM10, DNAJB13, DNAAF4, RPGR, STK36, DNAAF1, RAI1, WT1, TMEM260, SRCAP, PRKCD, ZMYND10, DNAH1, DNAL1, UQCRFS1, CCDC40, DNAI1, CFAP221, LRRC56, FADD, BRWD1, DNAH7,
NME5, ADH5, RSPH4A, CREBBP, PRKACB, ODAD4, DRC1, CCDC39, MED25, RSPH9, NEK10, MCIDAS, DNAAF19, DNAI2, MID1, BAP1, TM2D3, CIROZ, CFAP298, OFD1, FOXF1, DOT1L, CIROP, DAW1, TTC12,
TBX5, DRC4, ODAD3, KDM6B, ACVR2B, HYDIN, ATN1, CFAP74, CCNO, CFAP300, UGGT1, CFC1, ALPK3, DNAH11, FOXJ1, RSPH1, RSPH3

Identifier: HP:0025575
Parent terms: is a Abnormal vena cava morphology
Child terms with annotated genes: Persistent left superior vena cava (91); Obstruction of the superior vena cava (2)
